Organism: Homo sapiens
Source: Enrichr library PheWeb 2019
Set type: genes mapped to variants associated with a trait
Resource: http://pheweb.sph.umich.edu/

Genes (25):
ARHGAP19-SLIT1, CCDC117, CEBPB, CHEK2, FAS, IYD, LOXL2, LYPD6B, NXPH2, PEX2, PIK3CD, PTPRG, RASGEF1B, RTL4, SGO2, SLC39A11, SLIT1, SMURF1, TMEM132C, TRAPPC9, TRRAP, UBL3, XBP1, ZNF365, ZNRF3

Set: Suicidal ideation or attempt
